Organism: Macaca mulatta
Source: Gene Ontology annotations
Aspect: biological process
Evidence codes: IBA biological aspect of ancestor; IEA electronic annotation

Genes annotated directly (1):
- PPARD (peroxisome proliferator activated receptor delta): involved in, IBA; IEA

Genes annotated directly: involved in, IEA (4):
ANGPT1, CFLAR, MYOG, SIX1

Further genes annotated to more specific terms (4):
AKIRIN1, EPHB1, MSTN, SIX5

GO term: regulation of skeletal muscle satellite cell proliferation
Any process that modulates the frequency, rate or extent of skeletal muscle satellite cell proliferation.
Identifier: GO:0014842
Parent terms: is a regulation of skeletal muscle cell proliferation
Regulates: regulates skeletal muscle satellite cell proliferation
Child terms with annotated genes: negative regulation of skeletal muscle satellite cell proliferation (4)
